Set: alar plate of p3 (alar prethalamus)
Species: Mus musculus
Database: Enrichr library Allen Brain Atlas
Set type: genes expressed above or below the brain average in a brain structure
Resource: http://www.brain-map.org/

Up-regulated or higher (301):
Eml3, Sostdc1, Dnali1, Rrad, Ecel1, Ccdc60, Gabrd, Rabgap1l, Id1, Pstpip2, Wdr38, Lrtm2, DAZ2, Stra6, Krt8, Mageb5, Arhgef26, Slc12a2, Pgm5, Galnt6, Ptpn7, Prlr, Coch, Secisbp2l, Gjc1,
Csrp1, Nell1, Osr2, Hcrt, Plekha7, Gsn, Wrn, Cd82, Frmpd2, Sema4d, Irag1, C2ORF40, Pheta2, Spag6, Kprp, Prkcd, Id4, Clic4, Stard9, Nid2, Extl3, Wfdc5, Tfap2e, Serpina7, Rgs16,
Pkhd1l1, Musk, Vegfc, Lef1, Il27ra, Zxdc, Rdh5, Vcam1, Sh3bp5, Vsig8, Inpp4b, Krt18, Sema6a, Adarb2, Shisal1, Or1j1, Sra1, Igfals, Pbxip1, C6ORF15, Or10v1, Ccdc78, LOC101929327, Trp73, Cecr2,
Isl1, Spata4, Fpr2, Omd, Oxnad1, Dytn, Far2, Rorb, F2r, Cyp11a1, Slc45a1, Tnnt1, Nup37, Hydin, Ergic2, Pnliprp2, Col22a1, Fhdc1, Trim42, Ikzf2, Slc23a1, Spag16, Rapgef6, Ccdc7a, Wdr86,
Ero1b, Postn, Mobp, Sox10, Pde7b, Trit1, Vwa3a, Cel, Efcab9, Mapk15, Zp3, Pmch, Slitrk6, Aspa, Cnksr3, S100a13, Odad4, Adamts19, Slc22a15, Wdr64, Tpd52l1, C19ORF38, Iqck, Ankmy1, Fryl,
Or51f2, Plekhb1, Shd, Themis, Il17re, Corin, Ramp3, Dpt, H2aj, Cldn16, Dsg4, Sdf2l1, Tprg1, Tagap, Scube2, Cldn2, Hsf5, Gss, Opalin, Ap1s3, Esrrg, Pcdha1, Lrrc38, Tm7sf3, Arhgap23,
Plekhg1, Acaa2, Smad6, Glrx2, Surf6, Clmn, Vamp5, Sap30bp, Itgae, Tln2, Megf11, Syt6, Pkp2, Iah1, Zfp804a, Cdc42ep2, Htra4, Rora, Lrrc36, Frmd8, Ppp4r4, Or5a1, Oxt, Il36g, Lamp2,
Epo, Crls1, Ppard, C1ORF192, Oas2, Ddah1, C3ORF18, Lancl3, Abhd12b, Bach2, Syce1, C11ORF94, Samd5, Camk1d, Otp, LHFP, Plch1, Kcns3, AIM1, Olfml1, Tcf7l2, TAS2R4, Cetn1, Aqp1, Pou4f3,
Ace, Tiprl, Fkbp10, Zswim1, Gad2, Tspan33, Npc2, Magel2, Npy2r, Pcdhb3, Acsl3, Gbe1, Adcy10, Slc44a1, Mcoln2, Wnt3a, Rab31, Fam151b, Wdr5, Tspan2, Raver2, Ankrd22, Calml4, Trpv4, Rasl11a,
Creb5, TMEM110-MUSTN1, Socs6, Ucn3, Fign, Ctrc, Nr2f1, Olig1, Tdrd3, Tab2, Rab37, CXORF65, Cd9, Scin, Antxrl, Gzma, Sgk1, Ak7, C6ORF201, Fgd5, Galnt5, Rrs1, RNASET2, Ptpn3, Fem1c,
Or4k5, Krt27, OR7C2, Lrrtm1, Acadsb, Inpp5a, Ttr, Ezr, Sh3d19, Ubash3b, Terb1, Trim65, Bmper, Tcn2, Or6a2, Mefv, Rerg, Gpx1, Itga1, Glipr2, Cdh23, Mfrp, Ehf, Wfdc2, Fah,
Mtrr, Or52b4, Stk24, Syt9, Irf6, Slc16a8, Serpinh1, Mcat, Lrrc23, Krt16, Rasgrp4, Ttll8, Atp2c1, Pax6, Ctps1, Hnrnph3, Arhgap24, Cpa3, Kcnj13, Qrfpr, Vangl1, Zfp830, F5, Cdc6, Siglecl1,
Ly96

Down-regulated or lower (300):
Abcc9, Abhd11, Acp6, Adam33, Adam7, Adat2, Ahctf1, Akr1b1, AKR1C3, Akr1d1, Aldh1l2, Alg14, Ano9, Dao, Apoc2, Aqp2, Armc8, Art5, Asb5, Tat, ATP5J2-PTCD1, Bckdk, Bcl10, Bcl2a1a, Bcl6,
Bcl7b, Bex3, Brca1, Brca2, Brd9, C15ORF57, C17ORF96, C18ORF54, C19ORF60, C2ORF42, C3ORF58, Cant1, Catsper3, Cblc, Ccdc15, Ccdc66, Ccdc83, Ccl17, Cd180, Cd274, Cd3g, Cd80, Cdkn1a, Cdx2, Cetn3,
Chek1, Cic, Cimip2b, Clec11a, Clec1a, Cnn1, Cog5, Cpne3, Cspp1, Cst7, Ctf1, Cxcr2, CYP4F8, Cyp7a1, Ddit4l, Dennd3, Dkk4, Dmwd, Dnaaf5, Dnase1l1, Dnd1, Dop1b, Dtx1, E4f1, Edem1,
Eif2b4, Elf3, Emilin2, Emilin3, Emx1, Hlf, Ephb3, Etv6, Evx1, Fam78b, Fastkd5, Fcho2, Fgf15, Fgf23, Fhit, Folr2, Fosl1, Fundc1, Fut4, Fzd2, Gadd45b, Garin5a, Gas1, Gata2, Gata3,
Gatad1, Gba1, Gc, Gcnt2, Gdpd3, Gimap4, Glce, Glt1d1, Gpr75, Gpx5, Grb7, Hacd1, Hand1, Hax1, Hebp2, Helt, Herc4, Hes7, Hipk3, Hmbs, Hoxb13, Hoxb6, Hoxc6, Hspa14, Hunk, Igbp1,
Igf1, Igsf21, Impa2, Impdh1, Inhbe, Irgc, Irx2, Isg15, Itfg2, Itga10, Junb, Kcng1, Kdm2b, Kif12, Klf7, Klkb1, Kpna1, Lad1, Lgr5, Lrrc4b, Ly9, Lztfl1, Mab21l1, Mafk, Manbal,
Mapk12, Marchf4, Mat1a, Mbd4, Mcph1, Med1, Med18, Meox1, Metap1, Mettl14, Mrps6, MS4A6A, Mto1, Mtus2, Myb, Myot, Ndufb4, Nkg7, Nmb, Myc, Nr2f6, Nsun3, Nudcd2, Nudt16, Or52d1,
Pak4, Panx3, Patl1, Patz1, Pcbd2, Pcdhb14, Pcdhb5, Pcsk9, Pde3b, Pex11b, Pkmyt1, Plscr4, Pnlip, Pnma5, Polq, Rpa2, Ppm1g, Prdm2, Prpf3, Pskh1, Psmf1, Ptrh2, Qrich1, Rara, Rbbp5,
Rbm38, Rcan1, Rcor2, Rfx1, Rgs19, Rnf138, Rnf144a, Sag, Rtn4ip1, Rubcnl, S100a9, Saxo1, Scgn, Scn9a, Scnn1g, Sla, Sfrp1, Sfrp4, Sgo2a, Sh2d1b1, Sh3pxd2a, Shh, Shq1, Slamf7, Slc12a3,
Slc19a2, Slc38a12, Slc38a7, Slc5a1, Slc5a2, Slc61a1, Lat2, Slc9a9, Smarca4, Snrpd3, Socs3, Sowahb, Sox5, Spaca3, Specc1l, Spmap2, Sprr1a, Srbd1, Ss18, St3gal1, Stk40, Sucnr1, SULT1C3, Suox, Susd2,
Syn3, Szt2, Tacr2, Tarbp2, Tbc1d23, Tcea3, Tcof1, Tex2, Thap1, Thap2, Thumpd2, Tlx2, Tmem117, Tmem39a, Tmem44, Tmem97, Tnni3, Tor2a, Tpbg, Traf7, Trmt11, Tsc22d1, Ttll12, Tyw3, Ubash3a,
Ube2d3, Ubqln2, Ubr7, UGT2B10, UGT2B28, Usp21, Utp3, Vdr, Vezf1, Vil1, Wdhd1, Wdr46, Wnt2b, Wwp2, Yars2, Zbtb1, Zbtb24, Zdhhc13, Zfp598, Zfp628, Zfp64, Zfp654, Zfp661, ZNF566
